Organism: Candida dubliniensis CD36
Source: Gene Ontology annotations
Aspect: biological process
Evidence codes: IEA electronic annotation

Genes annotated directly (1):
- CD36_15810 (uncharacterized protein): acts upstream of or within, IEA

GO term: regulation of receptor recycling
Any process that modulates the frequency, rate, or extent of receptor recycling.
Identifier: GO:0001919
Parent terms: is a regulation of signaling; is a regulation of macromolecule metabolic process
Regulates: regulates receptor recycling
